RNA-DNA hybrid ribonuclease activity (GO:0004523)
Caenorhabditis elegans, WormEnrichr library Coexpression Predicted GO Molecular Function 2018

Set type: genes predicted for the term from their co-expression with genes already linked to it

Genes (32):
com-1, ddx-35, Y49F6B.9, ari-1.4, rsp-5, tipn-1, such-1, cas-2, rde-4, F55A11.4, exo-3, chl-1, inx-22, mre-11, pmlr-1, mcm-10, swsn-2.2, dxbp-1, rad-51, hda-10, R02D3.8, ipla-3, sep-1, wee-1.3, dut-1,
glh-3, rpa-2, polh-1, psf-2, dna-2, cyn-9, taf-6.1
